Organism: Homo sapiens
Source: Enrichr library lncHUB lncRNA Co-Expression
Set type: genes whose expression correlates most with the named gene across public RNA-seq samples
Resource: https://amp.pharm.mssm.edu/lnchub/

Genes (100):
ADAM20, AGO3, ALMS1, ANKAR, ANKMY1, ANKRD36, ANKRD36B, ANKRD36C, ANKRD61, ASH1L, ATAD2B, BAZ2B, BDP1, BIRC6, BLTP1, BRWD1, C11orf65, CCDC7, CDR1, CEP350, CHD2, CPLANE1, DIP2C-AS1, DNAH14, DSPP,
EBLN2, ELK4, ETDC, GCNT7, GDAP2, GJA9, GPR52, HAPSTR1, HELZ, HMBOX1, INO80D, KCNRG, KIAA0825, KIAA1328, KMT2C, KMT2E, LCOR, MAP3K2, MBD5, MYSM1, NBPF19, NFAT5, NKTR, NOTCH2NLA, OCLM,
OR1L6, OR52B6, PBOV1, PHC3, POU5F2, PRSS48, QSER1, RALGAPA1, RC3H1, RGPD5, RGPD6, RO60, SHPRH, SPATA31G1, SPDYE1, SPDYE16, SPDYE2, SPDYE21, SPDYE2B, SPDYE5, SPDYE6, SPIN2A, TAS2R13, TAS2R19, TAS2R20,
TAS2R3, TAS2R30, TAS2R31, TAS2R4, TAS2R46, TAS2R50, TNRC6B, TYW5, UBN2, USF3, VPS13B, VPS13C, WDR74, ZBED6, ZBTB37, ZNF236, ZNF407, ZNF417, ZNF460, ZNF484, ZNF587B, ZNF717, ZNF782, ZNF852, ZNF891

Set: WWC3-AS1
